positive regulation of protein localization to cell periphery
Canis lupus familiaris, Gene Ontology annotations

Any process that activates or increases the frequency, rate or extent of protein localization to cell periphery.

Identifier: GO:1904377
Synonyms: up regulation of protein localization to cell periphery; up-regulation of protein localization to cell periphery; upregulation of protein localization to cell periphery
Parent terms: is a positive regulation of protein localization; is a regulation of protein localization to cell periphery
Regulates: positively regulates protein localization to cell periphery
Child terms with annotated genes: positive regulation of protein localization to plasma membrane (36); positive regulation of protein localization to ciliary membrane (1); positive regulation of protein localization to cell cortex (4)
Aspect: biological process
Evidence codes: IEA electronic annotation

Genes annotated directly (3):
- VPS35 (VPS35 retromer complex component): involved in, IEA
- SNCA (synuclein alpha): involved in, IEA
- EIF4G1 (eukaryotic translation initiation factor 4 gamma 1): involved in, IEA

Further genes annotated to more specific terms (41):
- AGR2 (anterior gradient 2, protein disulphide isomerase family member)
- AKAP5 (A-kinase anchoring protein 5)
- ANXA13 (annexin A13)
- ARHGEF16 (Rho guanine nucleotide exchange factor 16)
- ATP2B4 (ATPase plasma membrane Ca2+ transporting 4)
- CIB1 (calcium and integrin binding 1)
- CLIP3 (CAP-Gly domain containing linker protein 3)
- CLN3 (CLN3 lysosomal/endosomal transmembrane protein, battenin)
- CNST (consortin, connexin sorting protein)
- DLG1 (discs large MAGUK scaffold protein 1)
- DPP10 (dipeptidyl peptidase like 10)
- DSG1 (desmoglein 1)
- EFCAB7 (EF-hand calcium binding domain 7)
- EGFR (epidermal growth factor receptor)
- EPB41 (erythrocyte membrane protein band 4.1)
- EPB41L2 (erythrocyte membrane protein band 4.1 like 2)
- EPHA2 (EPH receptor A2)
- EZR (ezrin)
- GNAI1 (G protein subunit alpha i1)
- GPER1 (G protein-coupled estrogen receptor 1)
- ITGA3 (integrin subunit alpha 3)
- KIF5B (kinesin family member 5B)
- LGALS3 (galectin 3)
- LRP1 (LDL receptor related protein 1)
- NKD2 (NKD inhibitor of WNT signaling pathway 2)
- NUMA1 (nuclear mitotic apparatus protein 1)
- PDPK1 (3-phosphoinositide dependent protein kinase 1)
- PGRMC1 (progesterone receptor membrane component 1)
- PKP1 (plakophilin 1)
- PLS1 (plastin 1)
- PRKACA (protein kinase cAMP-activated catalytic subunit alpha)
- PRKCI (protein kinase C iota)
- PRNP (prion protein)
- RHOG (ras homolog family member G)
- STAC (SH3 and cysteine rich domain)
- STAC2 (SH3 and cysteine rich domain 2)
- STX4 (syntaxin 4)
- TNF (tumor necrosis factor)
- VIL1 (villin 1)
- WNT3A (Wnt family member 3A)
- ZDHHC5 (zDHHC palmitoyltransferase 5)
